# protein prenylation

Organism: Candida tropicalis MYA-3404
Source: Gene Ontology annotations
Aspect: biological process
Evidence codes: IEA electronic annotation

The covalent attachment of a prenyl group to a protein; geranyl, farnesyl, or geranylgeranyl groups may be added.

Genes annotated directly (2):
- BET4 (Rab geranylgeranyltransferase): acts upstream of or within, IEA
- RAM2 (bifunctional protein farnesyltransferase/protein geranylgeranyltransferase): acts upstream of or within, IEA

Further genes annotated to more specific terms (3):
RAM1, CDC43, BET2

Identifier: GO:0018342
Synonyms: protein amino acid prenylation
Parent terms: is a protein modification process; is a prenylation
Child terms with annotated genes: protein farnesylation (1); protein geranylgeranylation (3)
